GO term: regulation of glial cell proliferation
Species: Mus musculus
Database: Gene Ontology annotations
Description: Any process that modulates the frequency, rate or extent of glial cell proliferation.
Identifier: GO:0060251
Parent terms: is a regulation of cell population proliferation
Regulates: regulates glial cell proliferation
Child terms with annotated genes: regulation of Schwann cell proliferation (12); positive regulation of glial cell proliferation (29); negative regulation of glial cell proliferation (22)
Aspect: biological process
Evidence codes: IEA electronic annotation; ISO sequence orthology

Genes annotated directly (2):
- Creb1 (cAMP responsive element binding protein 1): involved in, ISO; IEA
- Ifng (interferon gamma): involved in, ISO

Further genes annotated to more specific terms (51):
Abcc8, Adcyap1, Arrb2, Ascl2, Atxn1, Cdkn2b, Cers2, Cysltr1, Cysltr2, Dicer1, E2f1, Egfr, Etv5, Fas, Fgf9, Flt1, Gfap, Hes1, Idh2, Igf1, Il1b, Il6, Lta, Lyn, Mfn2,
Mtor, Myb, Myc, Negr1, Notch1, Nrg1, Ntm, Opcml, Plag1, Pmp22, Ppp1cc, Prkch, Prkci, Ptk2, Ptn, Rnf10, Runx2, Ski, Slc7a5, Sox10, Sox11, Tert, Tnf, Tspo, Ufl1,
Vim
